microRNA set: acyltransferase activity, acyl groups converted into alkyl on transfer (GO:0046912)
Species: Mus musculus
Database: miEAA, GO Annotations indirect mature

microRNAs (2):
- mmu-miR-122-5p
- mmu-miR-26a-5p
